Glanzmann thrombasthenia 1
Mus musculus, Alliance of Genome Resources disease annotations

A blood coagulation disease characterized by autosomal recessive inheritance of failure of platelet aggregation and absent or diminished clot retraction that has material basis in mutation in the ITGA2B or ITGB3 genes on chromosome 17q21.32.

Identifier: DOID:2219
Synonyms: BDPLT2; deficiency of GP 2b 3a complex; Glanzmann's thrombasthenia; Glanzmann thrombasthenia; Glanzmann Thrombasthenia, Type A; Glycoprotein Complex IIb IIIa, Deficiency Of
Parent terms: is a blood platelet disease; is a Inherited Blood Coagulation Disease
Evidence codes: IEA electronic annotation; TAS traceable author statement

Associated genes (3):
- Itga2b (integrin alpha 2b): implicated via orthology, IEA based on ITGA2B (Hsa)
- Itgb3 (integrin beta 3): implicated, TAS PMID:19933310 | implicated via orthology, IEA based on ITGB3 (Hsa)
- Itga2 (integrin alpha 2): implicated via orthology, IEA based on ITGA2 (Hsa)
